Organism: Rattus norvegicus
Source: Rat Genome Database disease ontology annotations
Evidence codes: ISO sequence orthology

Genes annotated directly (1):
- Eral1 (Era-like 12S mitochondrial rRNA chaperone 1): ISO from OMIM; ISO from ClinVar PMID:25741868

Disease: Perrault syndrome 6
A Perrault syndrome that is characterized by sensorineural deafness in both males and females, with females also presenting with ovarian dysgenesis resulting in amenorrhea and infertility and that has material basis in homozygous mutation in the ERAL1 gene on chromosome 17q11.
Identifier: DOID:0080256
Synonyms: PRLTS6
Parent terms: is a Perrault syndrome
